# Leukemia_Haslinger04_109genes

Organism: Homo sapiens
Source: GeneSigDB
Tissue: Leukemia
Study organism: Human
Platform: affy_HG-U95Av2
Source paper: PMID 15459216, TableA2a1

Table A2a. Genes differentially expressed in B-Cell Chronic Lymphocitic Leukemia Subgroups: VH

Genes (91):
- ABLIM1 (actin binding LIM protein 1)
- ACTN1 (actinin alpha 1)
- ANXA11 (annexin A11)
- APP (amyloid beta precursor protein)
- ARRB2 (arrestin beta 2)
- ATOX1 (antioxidant 1 copper chaperone)
- BCL7A (BAF chromatin remodeling complex subunit BCL7A)
- CD3D (CD3 delta subunit of T-cell receptor complex)
- CD70 (CD70 molecule)
- CD81 (CD81 molecule)
- CD8A (CD8 subunit alpha)
- CDKN2D (cyclin dependent kinase inhibitor 2D)
- CEBPD (CCAAT enhancer binding protein delta)
- COBLL1 (cordon-bleu WH2 repeat protein like 1)
- CPA2 (carboxypeptidase A2)
- CRY1 (cryptochrome circadian regulator 1)
- CSF3R (colony stimulating factor 3 receptor)
- CSTA (cystatin A)
- CTSK (cathepsin K)
- DLEU1 (deleted in lymphocytic leukemia 1)
- DMD (dystrophin)
- EED (embryonic ectoderm development)
- FGFR1 (fibroblast growth factor receptor 1)
- FGL2 (fibrinogen like 2)
- FHL1 (four and a half LIM domains 1)
- FLT3 (fms related receptor tyrosine kinase 3)
- FMNL1 (formin like 1)
- FNBP1 (formin binding protein 1)
- FYN (FYN proto-oncogene, Src family tyrosine kinase)
- G0S2 (G0/G1 switch 2)
- GAB1 (GRB2 associated binding protein 1)
- GLO1 (glyoxalase I)
- H2BC12 (H2B clustered histone 12)
- HBEGF (heparin binding EGF like growth factor)
- HS3ST1 (heparan sulfate-glucosamine 3-sulfotransferase 1)
- ID2 (inhibitor of DNA binding 2)
- IGHV4-31 (immunoglobulin heavy variable 4-31)
- IL10RA (interleukin 10 receptor subunit alpha)
- IL2RB (interleukin 2 receptor subunit beta)
- INPP5D (inositol polyphosphate-5-phosphatase D)
- IQGAP2 (IQ motif containing GTPase activating protein 2)
- ITGA6 (integrin subunit alpha 6)
- ITK (IL2 inducible T cell kinase)
- ITPR3 (inositol 1,4,5-trisphosphate receptor type 3)
- KLF7 (KLF transcription factor 7)
- KLK1 (kallikrein 1)
- KLK2 (kallikrein related peptidase 2)
- KLRB1 (killer cell lectin like receptor B1)
- LDOC1 (LDOC1 regulator of NFKB signaling)
- LPCAT1 (lysophosphatidylcholine acyltransferase 1)
- LPL (lipoprotein lipase)
- MAL (mal, T cell differentiation protein (MAL blood group))
- MAP2 (microtubule associated protein 2)
- MYLK (myosin light chain kinase)
- MYO1C (myosin IC)
- NELL2 (neural EGFL like 2)
- NINL (ninein like)
- NRIP1 (nuclear receptor interacting protein 1)
- P2RX1 (purinergic receptor P2X 1)
- PABPC4 (poly(A) binding protein cytoplasmic 4)
- PCDH9 (protocadherin 9)
- PCSK5 (proprotein convertase subtilisin/kexin type 5)
- PCSK7 (proprotein convertase subtilisin/kexin type 7)
- PDE8A (phosphodiesterase 8A)
- PEX5 (peroxisomal biogenesis factor 5)
- PFKP (phosphofructokinase, platelet)
- PLCG1 (phospholipase C gamma 1)
- PSD3 (pleckstrin and Sec7 domain containing 3)
- PTPRG (protein tyrosine phosphatase receptor type G)
- PYGL (glycogen phosphorylase L)
- RETSAT (retinol saturase)
- RNASEH2B (ribonuclease H2 subunit B)
- RP11-632F7.1
- RP5-886K2.3
- SAG (S-antigen visual arrestin)
- SATB1 (SATB homeobox 1)
- SEC14L1 (SEC14 like lipid binding 1)
- SEPTIN10 (septin 10)
- SLAMF1 (signaling lymphocytic activation molecule family member 1)
- SLC4A7 (solute carrier family 4 member 7)
- SORL1 (sortilin related receptor 1)
- TCF7 (transcription factor 7)
- TLE1 (TLE family member 1, transcriptional corepressor)
- TNFRSF25 (TNF receptor superfamily member 25)
- TRIM2 (tripartite motif containing 2)
- UGT2B15 (UDP glucuronosyltransferase family 2 member B15)
- VWA5A (von Willebrand factor A domain containing 5A)
- WSB2 (WD repeat and SOCS box containing 2)
- ZAP70 (zeta chain of T cell receptor associated protein kinase 70)
- ZFP36L2 (ZFP36 like 2 zinc finger CCCH-type)
- ZNF804A (zinc finger protein 804A)
